Organism: Homo sapiens
Source: PTMsigDB
Category: kinase substrate sites curated by PhosphoSitePlus

Substrates and sites (3):
- MAP2K1 (mitogen-activated protein kinase kinase 1): S222; S218
- NHERF2 (NHERF family PDZ scaffold protein 2): S303
- BAD (BCL2 associated agonist of cell death): S99; S75; S118

Kinase: ARAF (A-Raf proto-oncogene, serine/threonine kinase)
